Organism: Aspergillus nidulans FGSC A4
Source: Gene Ontology annotations
Aspect: biological process
Evidence codes: IEA electronic annotation

Genes annotated directly (2):
- ANIA_01545 (protein phosphatase 2A regulatory subunit CDC55): involved in, IEA
- npl4 (nuclear protein localization protein 4): involved in, IEA

GO term: positive regulation of protein localization to nucleus
Any process that activates or increases the frequency, rate or extent of protein localization to nucleus.
Identifier: GO:1900182
Synonyms: activation of protein localization in nucleus; positive regulation of protein localisation to nucleus; positive regulation of protein localization in cell nucleus; positive regulation of protein localization in nucleus; up regulation of protein localisation to nucleus; up regulation of protein localization in cell nucleus
Parent terms: is a regulation of protein localization to nucleus; is a positive regulation of protein localization
Regulates: positively regulates protein localization to nucleus
